Relations of Homo sapiens ZNF34 in curated interaction databases, through Pathway Commons

ZNF34 interacts with ANKHD1 (BioGRID) [PMID 32296183]; CYSRT1 (BioGRID) [PMID 32296183]; DAZAP2 (BioGRID) [PMID 25416956]; DTX2 (BioGRID) [PMID 32296183]; FMR1 (IntAct) [PMID 31413325]; FOXH1 (BioGRID) [PMID 32296183]; GCM2 (BioGRID) [PMID 32296183]; HGS (BioGRID) [PMID 32296183]; HOXC8 (BioGRID) [PMID 32296183]; KRTAP10-5 (IntAct/BioGRID) [PMID 25416956]; KRTAP26-1 (BioGRID) [PMID 32296183]; KRTAP8-1 (BioGRID) [PMID 32296183]; LENG8 (BioGRID) [PMID 32296183]; LMO2 (BioGRID) [PMID 32296183]; LRP4 (BioGRID) [PMID 33961781]; MAPKBP1 (BioGRID) [PMID 32296183]; MKRN3 (BioGRID) [PMID 32296183]; NFYC (BioGRID) [PMID 32296183]; OTX1 (BioGRID) [PMID 32296183]; PITX1 (BioGRID) [PMID 32296183]; PITX2 (BioGRID) [PMID 32296183]; PLSCR4 (BioGRID) [PMID 32296183]; POU6F2 (BioGRID) [PMID 32296183]; RBPMS (BioGRID) [PMID 32296183]; RBPMS2 (BioGRID) [PMID 32296183].
ZNF34 interacts with ROR2 (BioGRID) [PMID 32296183]; RSPH1 (IntAct) [PMID 35914814]; RUSC1 (BioGRID) [PMID 32296183]; SORL1 (BioGRID) [PMID 33961781]; SPAG8 (BioGRID) [PMID 32296183]; TBX3 (BioGRID) [PMID 32296183]; TBX6 (BioGRID) [PMID 32296183]; TCF7L2 (BioGRID) [PMID 32296183]; TFG (BioGRID) [PMID 32296183]; TIAM1 (IntAct) [PMID 35914814]; TLE5 (BioGRID) [PMID 32296183]; TLX3 (BioGRID) [PMID 32296183]; TRIM28 (BioGRID) [PMID 33961781, 35271311]; TRIP13 (BioGRID) [PMID 25416956, 32296183]; UBAP2 (BioGRID) [PMID 32296183]; VAC14 (IntAct/BioGRID) [PMID 25416956, 29892012, 32296183]; VENTX (BioGRID) [PMID 32296183]; VGLL3 (BioGRID) [PMID 32296183]; VPS37C (BioGRID) [PMID 32296183]; WDR25 (BioGRID) [PMID 32296183]; YTHDF1 (BioGRID) [PMID 32296183]; ZC3H10 (BioGRID) [PMID 32296183]; ZFP36L2 (BioGRID) [PMID 29449217]; ZIC1 (BioGRID) [PMID 32296183].